Organism: Homo sapiens
Source: Enrichr library Virus-Host PPI P-HIPSTer 2020
Set type: human proteins that interact, or are predicted to interact, with a virus or viral protein
Resource: http://phipster.org/

Genes (37):
ACTN1, ALB, APP, BAG3, BRCA1, CD8A, CDK2, CTNNB1, CUL1, CUL3, CYC1, EGFR, ELAVL1, ESR1, GRB2, GSK3B, HBM, HDAC1, HSPA4, ING2, NPM1, PLS3, POU2F1, PSMD1, SESN1,
SKP1, SNX6, SQSTM1, STAT3, SUMO2, TAP2, TP53, TRIB3, UBC, UBD, VCP, YWHAQ

Set: Human enterovirus C117 3D
